Organism: Mus musculus
Source: Gene Ontology annotations
Aspect: molecular function
Evidence codes: IBA biological aspect of ancestor

Genes annotated directly (1):
- Ndufab1 (NADH:ubiquinone oxidoreductase subunit AB1): enables, IBA

GO term: acyl binding
Binding to an acyl group, any group formally derived by removal of the hydroxyl group from the acid function of a carboxylic acid.
Identifier: GO:0000035
Parent terms: is a small molecule binding
